Set: traf3ip2
Organism: Homo sapiens
Source: Harmonizome dataset GeneRIF Biological Term Annotations
Set type: biological term
Association: gene-biological term associations from literature-supported statements describing functions of genes
Measurement: association by literature curation
TRAF3 interacting protein 2. This gene encodes a protein involved in regulating responses to cytokines by members of the Rel/NF-kappaB transcription factor family. These factors play a central role in innate immunity in response to pathogens, inflammatory signals and stress. This gene product interacts with TRAF proteins (tumor necrosis factor receptor-associated factors) and either I-kappaB kinase or MAP kinase to activate either NF-kappaB or Jun kinase. Several alternative transcripts encoding different isoforms have been identified. Another transcript, which does not encode a protein and is transcribed in the opposite orientation, has been identified. Overexpression of this transcript has been shown to reduce expression of at least one of the protein encoding transcripts, suggesting it has a regulatory role in the expression of this gene. [provided by RefSeq, Aug 2009] (NCBI Entrez Gene Database, 10758)

Genes (4):
TRAF3IP2, TRAF5, PRKAA1, HDL3
